Organism: Saccharomyces cerevisiae S288C
Source: Gene Ontology annotations
Aspect: molecular function
Evidence codes: IBA biological aspect of ancestor; IDA direct assay; IEA electronic annotation; IGI genetic interaction; IMP mutant phenotype; RCA reviewed computational analysis

Genes annotated directly (2):
- CTA1: enables, IGI with CTT1 PMID:3897793; IMP PMID:3897793; IDA PMID:9931255; IEA; 2 more
- CTT1: enables, IDA PMID:19463791; IEA; IBA; RCA (part of removal of superoxide radicals; occurs in cytosol; has input hydrogen peroxide; has output water; has output dioxygen)

GO term: catalase activity
Catalysis of the reaction: 2 H2O2 = O2 + 2 H2O.
Identifier: GO:0004096
Synonyms: catalase reaction
Parent terms: is a peroxidase activity
